myocd
Homo sapiens, Harmonizome dataset GeneRIF Biological Term Annotations

myocardin. This gene encodes a nuclear protein, which is expressed in heart, aorta, and in smooth muscle cell-containing tissues. It functions as a transcriptional co-activator of serum response factor (SRF) and modulates expression of cardiac and smooth muscle-specific SRF-target genes, and thus may play a crucial role in cardiogenesis and differentiation of the smooth muscle cell lineage. Alternatively spliced transcript variants encoding different isoforms have been found for this gene.[provided by RefSeq, Sep 2009] (NCBI Entrez Gene Database, 93649)

Set type: biological term
Association: gene-biological term associations from literature-supported statements describing functions of genes
Measurement: association by literature curation

Genes (10):
- ACTG2 (actin gamma 2, smooth muscle)
- ACTR5 (actin related protein 5)
- GRM6 (glutamate metabotropic receptor 6)
- KCNMB1 (potassium calcium-activated channel subfamily M regulatory beta subunit 1)
- KLF4 (KLF transcription factor 4)
- MYOCD (myocardin)
- NKX3-1 (NK3 homeobox 1)
- SOX9 (SRY-box transcription factor 9)
- SRF (serum response factor)
- TSHZ3 (teashirt zinc finger homeobox 3)
